Organism: Homo sapiens
Source: ChEA3 tissue library, all tissues
Content: genes co-expressed with the factor in samples of this tissue

Co-expressed genes (300):
RP11-49C9.2, GS1-304P7.2, AC011290.5, SEPTIN14P12, RP11-545E8.1, WDR19, HDAC1P2, ZCCHC18, EIF4BP6, MYT1L, HSPE1P27, HMGB1P35, ACADL, RPS3AP35, RP11-606P2.1, RP11-666O2.5, ZDHHC15, PRSS51, IFIT6P, YRDCP1, FAM24B, SPHAR, TBC1D32, ECHDC3, CEP95,
SLC22A16, MLLT3, PRR22, RP11-579O24.1, RP11-157D18.2, ANKRD20A4P, FAM234B, RPS15AP3, AC079807.3, PPIL4, CLK1, ZNF37A, ZNF492, MBD5, ZNF286B, KRT8P2, OR1J1, OMA1, RP11-170L3.4, ATMIN, RNF17, UBIAD1, POM121L1P, ATP5PBP1, DERL2,
RP11-488L18.3, ANKRD36C, FDX1P1, TAS2R12P, TMEM161BP1, VN1R87P, OSGEPL1, CCSER1, ERMP1, STRIP1, PRSS58, RP11-974F13.1, SBDSP1, CBX3P5, RPL17P43, NRIP1, FAM184A, RP11-124L9.2, DNAH10, ST8SIA1, C6orf163, CCDC158, ENO1P3, PDCL3P4, UTP15,
RP11-707M1.1, RP11-529F4.1, CCDC171, ANKRD26P1, KIF25, CYP2T1P, HENMT1, FUNDC2, POU3F2, DAZL, ZNF662, GPHRB, NCOA5, MMS22L, ZSCAN4, NPR3, ARID2, MDM4, CCDC174, RP11-680L20.1, C1orf167, AC007040.11, RPL36AP33, RP11-974F13.5, GJC3,
STAG3L3, ZNF728, ZNF99, SETMAR, RP11-632C17__A.1, BRDT, LLNLR-285B5.1, GLS2, RP4-635E18.9, TRAPPC6A, RP1L1, RP11-439L8.2, AC016712.1, RP11-280O24.3, ZNF610, RP11-567M21.3, DDIAS, ALG9, SLC25A16, CTA-313A17.2, ZNF286A, GUSBP3, C8orf34, GDPD4, STPG1,
RBM6, ZNF586, HELLS, GJD2, ADO, CFAP97D1, AK9, RP11-15H20.8, WDFY1, RP11-169L17.3, ALS2, F2RL3, BTF3P2, HCAR1, FRMD1, RPL9P30, SLC12A2, ARRDC3, CDKL4, OTUD6A, ZNF665, SPINK2, SEZ6, MBD3L2, DCP2,
EPB41L5, GINS3, PPIAP19, FRG1HP, ZNF433, CEP76, TTLL5, POLB, RNF216P1, RP11-795F19.5, DNAJB7, NBEA, PRAMEF5, PLEKHF1, TRMT13, GTF2A2, ZC3H10, SPATA31H1, PRAMEF4, SLC25A53, PTPRD, CDK4P1, RNF111, CCNYL2, CLDN14,
HNRNPCL1, ZNF721, MBD3L3, RP11-408P14.1, PRAMEF11, THOC1, ZNF121, FADS6, ERI3, GPHA2, RFX7, PMS1, RP11-532F6.2, FAM76A, IAH1, ZNF729, PRAMEF14, GSG1, ETNK1, CDIN1, PRELID3A, ZNF486, PRAMEF25, C4orf51, AC009245.3,
RP11-719K4.3, ZSCAN5B, REC114, CZIB, PLAC1, ZNF736, LPIN1, SLC39A11, MEIOC, MPZL3, COX8C, ZNF135, CFL1P1, PPP1R2P10, FNTB, SPATA31C1, AC138744.2, CEACAM22P, TRAPPC13, HNRNPCL4, SETD4, TCF23, AC010733.5, ZNF280C, NDE1P2,
KCNA7, DCAF4L2, ACSM6, PRAMEF22, SPMAP1, KCNV2, KLF17, ZNF385C, FRMD5, NRXN3, CCP110, FAM74A4, ZNF627, TRMT10B, CSMD2, RP11-15G8.1, ACTRT2, ZNF350, ANKRD13C-DT, H1-7, IL23R, RPS3AP33, TMEM213, TDRD10, ZNF568,
RP11-566K19.9, RP11-226E21.4, LYSMD3, WIPF3, MTF2, HSP90AA5P, RANGRF, ZNF208, MTRF1, ZPBP2, SNX24, CROCCP4, AC000367.1, DUXA, NGDN, SPDYE9, EXOG, RNF38, LIX1, NUDT16L2P, ZCCHC10, ZNF254, UBE2U, NGLY1, RAD51C,
ACTBP9, ZNF844, CACUL1, ANAPC15, TRIM59, SGO2, NXNL2, GTF2IP12, RPS26P43, RP11-362F19.2, KATNAL1, DRC12, SLC30A7, XKR5, RP11-15E18.5, EAF1, NVL, COMMD10, CATSPERB, GRM6, MED12L, ADGRA3, SCRN3, MRPS17P1, CCDC169

Transcription factor: ZNF98 (zinc finger protein 98)
